Transcription factor: Ets65A (Ets at 65A)
Species: Drosophila melanogaster
Database: TFLink, small- and large-scale evidence

Targets (126):
RpL7, Hrd3, CG13016, Fbw5, eIF1, plexA-RB, l(2)not2, CG11267, dsd, RasGAP1, CG9147, mys, sti, PAN3, NaCP60E, Tusp, MESR4-RB, Ent2, CG5558, pkaap, PTPMT1, Dus2, tzn, RpL19, CG7071,
CG6833, CG6592, isoQC, muskelin, TRAM, Spn88Eb, RpL41, Elp5, crp, MFS10, CG12935, CG13921-RC, fl(2)d, imd, Ugalt, CG1888, CG12194, Phyhd1, RpL36, Trmt6, dnc, RpS27, Muted, tral, tank,
BubR1, CG11857, Gmd, mRpL23, MESR4, MICAL-like, Mau2, Dci, par-6, Nsun5, Mkk4, Pex11, CG10527, PlexA, pigs, eIF2Bbeta, org-1, CG8079, Tmem18, Sfp26Ad, fs(1)h, Dp1, Elp6, Mad, Fbxl4,
JMJD6, CG30051-RC, RpL28, myo, mtSSB, DUBAI, CG1792, Gpdh1, RpS12, Ripalpha, mRpL41, CG13339-RA, goe, Cftr, CG13018, CG33792, Shc, did, Treh, RpS3A, Nup37, CG3776, Nelf-E, lace, sp3,
SLIRP2, Esyt2, CG14688-RB, RpL18A, gish, chn, Chro, Ssl1, CG13921, dsd-RA, CG1275, Mybbp1A, Tusp-RC, RpL14, CG8320, CG13339, ey, Ten-a, Alg3, Tina-1, CG10165, CG3698, Ptpmeg2, Dic1, Pss,
CG1907
